tRNA wobble position uridine thiolation
Canis lupus familiaris, Gene Ontology annotations

The process in which a uridine residue at position 34 in the anticodon of a tRNA is post-transcriptionally thiolated at the C2 position. This process involves transfer of a sulfur from L-cysteine to position C2 by several steps.

Identifier: GO:0002143
Synonyms: tRNA wobble uridine thiolation; wobble position s2U biosynthesis
Parent terms: is a tRNA wobble uridine modification; is a tRNA thio-modification
Aspect: biological process
Evidence codes: IBA biological aspect of ancestor; IEA electronic annotation

Genes annotated directly (6):
- A0A8I3MW03: involved in, IBA; IEA
- CTU1 (cytosolic thiouridylase subunit 1): involved in, IBA; IEA
- CTU2 (cytosolic thiouridylase subunit 2): involved in, IBA; IEA
- MOCS3 (molybdenum cofactor synthesis 3): involved in, IEA; IBA
- MPST (mercaptopyruvate sulfurtransferase): involved in, IBA
- TRMU (tRNA mitochondrial 2-thiouridylase): involved in, IEA
